# SCF-dependent proteasomal ubiquitin-dependent protein catabolic process (GO:0031146)

Organism: Danio rerio
Source: FishEnrichr library GO Biological Process 2018
Set type: genes annotated to a Gene Ontology biological process

Genes (30):
fbxl4 fbxl14a fbxl22 si:ch1073-228b5 si:ch211-214j8 fbxl8 fbxl5 fbxl3a amn1 fbxo9 fbxl18 fbxl17 rnf7 fbxl20 fbxl7 fbxl2 fbxl16 fbxo31 fbxl3b fbh1 fbxl15 fbxw5 fbxw4 skp2 fbxl14b
rbx1 ccnf fbxl9 fbxl3l si:dkey-192l18
